Phenotype: Concave nail
Species: Homo sapiens
Database: Human Phenotype Ontology gene annotations
Description: The natural longitudinal (posterodistal) convex arch is not present or is inverted.
Identifier: HP:0001598
Synonyms: Koilonychia; Spoon-shaped nails
Parent terms: is a Nail dysplasia

Genes with this phenotype in their diseases (20):
- AARS1 (alanyl-tRNA synthetase 1): Trichothiodystrophy (ORPHA:33364, occasional)
- CARS1 (cysteinyl-tRNA synthetase 1): Trichothiodystrophy (ORPHA:33364, occasional)
- DBR1 (debranching RNA lariats 1): Trichothiodystrophy (ORPHA:33364, occasional)
- EDA (ectodysplasin A): X-linked hypohidrotic ectodermal dysplasia (OMIM:305100)
- ERCC2 (ERCC excision repair 2, TFIIH core complex helicase subunit): Trichothiodystrophy (ORPHA:33364, occasional)
- ERCC3 (ERCC excision repair 3, TFIIH core complex helicase subunit): Trichothiodystrophy (ORPHA:33364, occasional)
- GTF2E2 (general transcription factor IIE subunit 2): Trichothiodystrophy (ORPHA:33364, occasional)
- GTF2H5 (general transcription factor IIH subunit 5): Trichothiodystrophy (ORPHA:33364, occasional)
- HOXC13 (homeobox C13): ectodermal dysplasia 9, hair/nail type (OMIM:614931)
- HRAS (HRas proto-oncogene, GTPase): Costello syndrome (ORPHA:3071, very frequent); Costello syndrome (OMIM:218040)
- KRT1 (keratin 1): KRT1-related diffuse nonepidermolytic keratoderma (ORPHA:530838, occasional)
- LMX1B (LIM homeobox transcription factor 1 beta): nail-patella syndrome (OMIM:161200)
- MPLKIP (M-phase specific PLK1 interacting protein): trichothiodystrophy 4, nonphotosensitive (OMIM:234050); Trichothiodystrophy (ORPHA:33364, occasional)
- MSX1 (msh homeobox 1): tooth and nail syndrome (OMIM:189500, 9/9)
- PLCD1 (phospholipase C delta 1): nonsyndromic congenital nail disorder 3 (OMIM:151600)
- RLIM (ring finger protein, LIM domain interacting): intellectual disability, X-linked 61 (OMIM:300978, 1/3)
- RNF113A (ring finger protein 113A): Trichothiodystrophy (ORPHA:33364, occasional)
- TARS1 (threonyl-tRNA synthetase 1): Trichothiodystrophy (ORPHA:33364, occasional)
- TMPRSS6 (transmembrane serine protease 6): IRIDA syndrome (ORPHA:209981, very rare)
- TRPS1 (transcriptional repressor GATA binding 1): trichorhinophalangeal syndrome type I (OMIM:190350)
